# Corynanthin

Organism: Homo sapiens
Source: DSigDB
Evidence: text mining of abstracts

Genes named with it (15):
- SLC25A20 (solute carrier family 25 member 20): PMID 24534171, 22039843, 20064624, 21136013, 23171706, 21376725
- POMC (proopiomelanocortin): PMID 23630503, 21967606, 22707255, 22661134, 23069943, 19631614
- PPT1 (palmitoyl-protein thioesterase 1): PMID 22563257, 21165326, 21547684, 22188400, 21934725, 20187578
- SLC6A3 (solute carrier family 6 member 3): PMID 23969093, 20538781, 20828578, 24070630, 20451589, 20718943
- TNF (tumor necrosis factor): PMID 23354246, 22037228, 23691077, 21542970, 23609293
- HTR4 (5-hydroxytryptamine receptor 4): PMID 20729715, 21273677, 22324428, 23274507, 20951716, 20599906
- IL6 (interleukin 6): PMID 23271132, 21542970, 23609293, 23609293, 24345905, 24345905
- ACKR5 (atypical chemokine receptor 5): PMID 21963947, 21963947, 22933299, 24345905, 24345905
- ACIN1 (apoptotic chromatin condensation inducer 1): PMID 21889562, 21146374, 22155486, 24101396, 23282167, 23099258
- NONO (non-POU domain containing octamer binding): PMID 24107430, 22186370, 22186370, 23736277, 22617356
- INS (insulin): PMID 23015611, 23067030, 20138024, 18703666, 23171706, 24138083
- IRF6 (interferon regulatory factor 6): PMID 20926983, 22939552, 21963898, 23609293, 22933299
- DDR2 (discoidin domain receptor tyrosine kinase 2): PMID 24024699, 23661522, 23246526, 23343170, 21791239
- BRD1 (bromodomain containing 1): PMID 21376031, 23400995, 19853523, 20353485, 24161890, 21816147
- TSPAN1 (tetraspanin 1): PMID 22311903, 23913706, 21963947, 23485735, 20451589, 23357536
